Organism: Homo sapiens
Source: miEAA, NPInter mature

microRNAs (1):
- hsa-miR-769-3p

microRNA set: CLYBL
